GO term: negative regulation of membrane tubulation
Species: Mus musculus
Database: Gene Ontology annotations
Description: Any process that stops, prevents or reduces the frequency, rate or extent of membrane tubulation.
Identifier: GO:1903526
Synonyms: down regulation of membrane tubulation; down regulation of plasma membrane tubulation; down-regulation of membrane tubulation; down-regulation of plasma membrane tubulation; downregulation of membrane tubulation; downregulation of plasma membrane tubulation
Parent terms: is a negative regulation of cellular component organization; is a regulation of membrane tubulation
Regulates: negatively regulates plasma membrane tubulation
Aspect: biological process
Evidence codes: IEA electronic annotation; ISO sequence orthology

Genes annotated directly (2):
- Wasl (WASP like actin nucleation promoting factor): involved in, IEA; ISO
- Dnm2 (dynamin 2): involved in, ISO
